Organism: Drosophila melanogaster
Source: FlyBase phenotype annotations (phenotypic class, or the anatomical structure affected)

Genes whose perturbation gives this phenotype (2):
- Dr (Drop): Dr<Δ68> PMID:9486795
- numb (numb): numb<1> PMID:9428422

Phenotype: muscle cell of abdominal 1 lateral transverse muscle 4
Any muscle cell (FBbt:00005074) that is part of some abdominal 1 lateral transverse muscle 4 (FBbt:00058498).
Identifier: FBbt:00000678
Synonyms: A1 LT4 cell
Parent terms: is a muscle cell of A1-7 lateral transverse muscle 4; is a abdominal 1 lateral transverse muscle cell; part of abdominal 1 lateral transverse muscle 4
